microRNA set: UUCCUAG
Species: Mus musculus
Database: miEAA, miRBase Seed family mature

microRNAs (1):
- mmu-miR-384-3p
